Organism: Mus musculus
Source: miEAA, NPInter mature

microRNAs (19):
- mmu-miR-10a-5p
- mmu-miR-10b-5p
- mmu-miR-199a-5p
- mmu-miR-199b-5p
- mmu-miR-292a-5p
- mmu-miR-293-5p
- mmu-miR-34b-5p
- mmu-miR-34c-5p
- mmu-miR-351-5p
- mmu-miR-449a-5p
- mmu-miR-449b
- mmu-miR-449c-5p
- mmu-miR-6240
- mmu-miR-6342
- mmu-miR-6367
- mmu-miR-6370
- mmu-miR-6394
- mmu-miR-6901-5p
- mmu-miR-7220-3p

microRNA set: NONMMUG041423
